GO0007420 brain development
Rattus norvegicus, miEAA, miRWalk GO mature

microRNAs (19):
rno-miR-290, rno-miR-221-3p, rno-miR-18a-5p, rno-miR-222-3p, rno-miR-378a-3p, rno-miR-124-3p, rno-miR-1-3p, rno-miR-320-3p, rno-miR-494-3p, rno-miR-15b-5p, rno-miR-214-3p, rno-miR-382-5p, rno-miR-16-5p, rno-miR-133a-3p, rno-miR-132-3p, rno-miR-218a-5p, rno-miR-223-3p, rno-miR-133b-3p, rno-miR-409a-3p
